# spinal cord development (GO:0021510)

Organism: Danio rerio
Source: FishEnrichr library GO Biological Process 2018
Set type: genes annotated to a Gene Ontology biological process

Genes (13):
- mib1 (MIB E3 ubiquitin protein ligase 1)
- dbx1b (developing brain homeobox 1b)
- loxl3a (lysyl oxidase like 3a)
- dbx1a (developing brain homeobox 1a)
- cdh2 (cadherin 2, type 1, N-cadherin (neuronal))
- zic6 (zic family member 6)
- kif6 (kinesin family member 6)
- brd2a (bromodomain containing 2a)
- loxl3b (lysyl oxidase like 3b)
- slc16a2 (solute carrier family 16 member 2)
- pard6gb (par-6 family cell polarity regulator gamma b)
- pogza (pogo transposable element derived with ZNF domain a)
- smarcd1 (SWI/SNF related BAF chromatin remodeling complex subunit D1)
